Organism: Mus musculus
Source: miEAA, miRWalk GO mature

microRNAs (23):
mmu-miR-758-3p, mmu-miR-541-5p, mmu-miR-324-3p, mmu-miR-149-5p, mmu-miR-15a-5p, mmu-miR-17-5p, mmu-miR-223-3p, mmu-miR-30e-5p, mmu-miR-7b-5p, mmu-miR-136-5p, mmu-miR-19b-3p, mmu-miR-9-5p, mmu-miR-375-3p, mmu-miR-34b-5p, mmu-miR-340-5p, mmu-miR-425-5p, mmu-miR-181a-5p, mmu-miR-26a-5p, mmu-miR-124-3p, mmu-miR-24-3p, mmu-miR-362-5p, mmu-miR-301b-3p, mmu-let-7b-5p

microRNA set: GO0004221 ubiquitin thiolesterase activity
